GO term: spectrin
Species: Xenopus laevis
Database: Gene Ontology annotations
Description: Membrane associated dimeric protein (240 and 220 kDa) of erythrocytes. Forms a complex with ankyrin, actin and probably other components of the membrane cytoskeleton, so that there is a mesh of proteins underlying the plasma membrane, potentially restricting the lateral mobility of integral proteins.
Identifier: GO:0008091
Parent terms: is a protein-containing complex; part of cortical actin cytoskeleton
Aspect: cellular component
Evidence codes: IEA electronic annotation

Genes annotated directly: part of, IEA (4):
sptb.L sptbn1.L sptbn2.L sptbn4.L
